# Congenital glaucoma

Organism: Homo sapiens
Source: Orphanet rare diseases and associated genes

A rare ophthalmic disorder characterized by an elevated intra-ocular pressure. The clinical presentation frequently associates an increase in the size of the eye, as well as corneal edema.

Associated genes (4):
- CYP1B1 (cytochrome P450 family 1 subfamily B member 1): disease-causing germline mutation(s), PMID:21730848
- LTBP2 (latent transforming growth factor beta binding protein 2): disease-causing germline mutation(s), PMID:19361779
- MYOC (myocilin): disease-causing germline mutation(s), PMID:21730848 PMID:15733270 PMID:21168818
- TEK (TEK receptor tyrosine kinase): disease-causing germline mutation(s) (loss of function), PMID:27270174

Identifier: ORPHA:98976
Parent terms: is a Primary early-onset glaucoma
